Systemic onset juvenile chronic arthritis
Homo sapiens, DisGeNET, all sources

UMLS: C1384600
Class: Disease or Syndrome

Score 0.3 or more (4):
- IL6 (interleukin 6)
- LACC1 (laccase domain multifunctional purine nucleosidase 1)
- HLA-DRB1 (major histocompatibility complex, class II, DR beta 1)
- MIF (macrophage migration inhibitory factor)

Score 0.1 to 0.3 (29):
IL6R, STAT1, STAT4, HDAC9, FAS, ZFP36L1, RUNX1, CCR3, IL1A, IL1B, IL2RA, IL2RB, LNPEP, LTBR, PTPN2, ATXN2, TYK2, UBE2L3, TIMMDC1, COG6, ANKRD55, PRR5L, RMI2, LINC01104, PRICKLE2,
ZBTB7C, JAZF1, CARINH, LINC02341

Score below 0.1, mostly text-mined (57):
IL18, IL1RN, UNC13D, IFNG, IL10, MEFV, CXCL9, S100A1, S100B, TNF, CD163, IFNA1, IFNA13, IGF1, PRF1, TBCA, BCL6, CAPS, CASP10, CD74, CSF2, SLC26A2, GH1, GZMB, GZMK,
HLA-DQA1, HLA-DQB1, IGFBP3, IL17A, CXCL10, MAS1, MT-CO1, MT-CO2, MUC1, PDCD1, RAB27A, S100A8, S100A9, S100A12, CXCL11, SOAT1, STAT3, TAPBP, VEGFA, SOCS1, FSTL1, KLRK1, IL37, CD274, ADA2,
NOD2, NLRP3, LRG1, MIR125A, MIR21, KLRC4-KLRK1, MTCO2P12
